microRNA set: GO0001764 neuron migration
Species: Mus musculus
Database: miEAA, miRWalk GO mature

microRNAs (35):
mmu-let-7b-5p, mmu-miR-124-3p, mmu-miR-132-3p, mmu-miR-133a-3p, mmu-miR-134-5p, mmu-miR-136-5p, mmu-miR-140-5p, mmu-miR-149-5p, mmu-miR-150-5p, mmu-miR-15a-5p, mmu-miR-17-5p, mmu-miR-181a-5p, mmu-miR-190a-5p, mmu-miR-1a-3p, mmu-miR-200a-3p, mmu-miR-206-3p, mmu-miR-223-3p, mmu-miR-24-3p, mmu-miR-26a-5p, mmu-miR-27b-3p, mmu-miR-297a-5p, mmu-miR-301b-3p, mmu-miR-30e-5p, mmu-miR-324-3p, mmu-miR-340-5p,
mmu-miR-34b-5p, mmu-miR-362-5p, mmu-miR-425-5p, mmu-miR-449a-5p, mmu-miR-503-5p, mmu-miR-541-5p, mmu-miR-758-3p, mmu-miR-7b-5p, mmu-miR-9-5p, mmu-miR-96-5p
